glycinergic synapse
Canis lupus familiaris, Gene Ontology annotations

A synapse that uses glycine as a neurotransmitter.

Identifier: GO:0098690
Parent terms: is a synapse
Aspect: cellular component
Evidence codes: IBA biological aspect of ancestor; IEA electronic annotation

Genes annotated directly (1):
- NLGN2 (neuroligin 2): is active in, IEA

Genes annotated directly: is active in, IBA; IEA (5):
GLRA1, GLRA2, GLRA3, GLRA4, GLRB
